Transcription factor: SOX18 (SRY-box transcription factor 18)
Species: Homo sapiens
Database: ChEA3 tissue library, colon
Content: genes co-expressed with the factor in samples of this tissue

Co-expressed genes (300):
LRRC32, BCL6B, AC255361.1, A4GALT, PLXND1, DIPK2B, RASIP1, PECAM1, TDRD10, ERG, SOX17, EGFL7, ECSCR, KDR, MYCT1, ADGRL4, ADGRF5, FGD5, CLEC14A, HYAL2, CDH5, SPHK1, GNG11, EPAS1, RPS6KA2,
PDGFB, ADCY4, KANK3, TEK, TIE1, PCDH12, RHOJ, CSGALNACT1, CALCRL, SEMA3G, ENG, HEY1, FLT4, ARHGEF15, TGFBR2, RAMP3, LRRC70, IGFBP4, TM4SF18, FBXL7, COL4A2, ROBO4, PODXL, GJA1, PEAR1,
GIPC3, CYB5R3, TBX1, GPRC5B, PDPN, LAMP3, S1PR1, TCF4, ZNF521, LDB2, SYNPO, SHE, AFAP1L1, NID1, EXOC3L1, THSD1, TSPAN18, ELK3, COL4A1, PRCP, SEC14L1, NRN1, SELENON, DOCK6, MMRN2,
RPL13AP5, ECE1, FOXC2, CD34, TMEM109, KLHL4, LAMA4, CASP12, TAL1, ESAM, PDE2A, MYLK2, PPP1R16B, EFEMP1, CCN1, TNS2, COL18A1, CNN3, SHC1, BMP6, PXDC1, MAPK11, ARHGAP31, CCM2L, CLDN5,
PIEZO2, SIRPA, GJA4, ANGPT2, VIM, SH3TC1, IL6ST, RIPOR1, FMNL3, HSPG2, CYP2AC1P, PPM1F, TMEM235, KCNIP1, GATA2, ART4, CD93, TEAD2, PIP5K1C, RP11-693N9.2, SCARF1, EHD2, ITPRIP, ZDHHC14, TNFAIP1,
PLSCR4, SNED1, FZD4, GPR4, RGS3, GIMAP8, LAMB2, NRG3, TIMP2, GALNT18, GNAI2, WARS1, PAPLN, SHROOM4, TMEM255B, ANKRD1, ARMCX2, HDAC7, CDK2AP2P2, HMGN2P15, TXNDC5, BEND3P2, MRGPRX4, GRB10, TIPE3,
PALM2AKAP2, TCF7L1, SLC30A3, ITGB3, QRFPR, ESM1, PXDN, SOX7, ABCA4, HECW2, OTOF, FTH1P15, DIPK1B, CCDC188, ARAP3, KCTD12, ABLIM3, P4HA3, ADGRA2, RELN, DCHS1, SDC3, TIMP3, GRAP, FKBP1A,
HOXD9, BACE2, RGCC, RASGRF2, STOM, HCRTR1, GASK1B, LRRC8C, RP11-599J14.2, CDH13, CRIM1, CNTNAP1, FLI1, NTN4, CRIP2, CAVIN2, BMX, ATOH8, TUBB6, C3orf36, SH3GL1, NOD1, AC073621.2, ITGA5, EDNRB,
MRPL50P2, HOMER3, SLCO2A1, TRPV4, SASH1, SRPX, VWFP1, HNRNPUP1, EDN1, LEPR, TAMALIN, KIF17, PARVB, MMRN1, RP11-322E11.6, ARHGEF17, AEBP1, SLC39A13, PCDHGC3, RAB13, RP11-101E5.7, GNA12, MYH10, THBS1, EXOC6,
FLT1, BGN, ZC3H7B, CIMAP1D, DYSF, FAM43A, NUAK1, NFATC1, RP11-51F16.8, PDIA5, TRIM8, CARD6, GRAPL, MCAM, CNRIP1, PCDHGB7, TTYH3, MRC1, ICAM2, WWTR1, ALDH1A1, ARHGAP23, PALMD, EPHB4, DOCK9,
GLRB, UAP1L1, GRK5, LRRC8A, TRPC6, ENTREP1, TFPI2, INKA1, PREX2, VWF, RP11-1012A1.7, EMCN, RAMP2, AC112198.1, TSPAN14, CD99, IL1R1, CDK2AP1, NRP2, MSN, CD59, PLA2G4C, ARHGEF7, NHERF2, SLC12A4,
TSPAN9, PLA1A, MMP14, LAMB1, DNAJB4, VASH1, CETP, U82695.9, ELAPOR2, OPN1LW, GBGT1, ANXA5, SH2B3, PIM3, MOV10L1, LDOC1, CD99L2, AC004837.3, STING1, TLL1, SNCA, CYYR1, RELA, FURIN, PLBD2
